DNA replication factor C complex
Xenopus tropicalis, Gene Ontology annotations

A complex that loads the DNA polymerase processivity factor proliferating cell nuclear antigen (PCNA) onto DNA, thereby permitting processive DNA synthesis catalyzed by DNA polymerase. In eukaryotes the complex consists of five polypeptides.

Identifier: GO:0005663
Synonyms: activator 1 complex; RFC complex
Parent terms: is a protein-containing complex; part of replication fork
Aspect: cellular component
Evidence codes: IBA biological aspect of ancestor; IEA electronic annotation

Genes annotated directly (2):
- chtf18 (chromosome transmission fidelity factor 18): part of, IEA
- rfc1 (replication factor C subunit 1): part of, IEA

Genes annotated directly: part of, IBA (4):
- rfc5 (replication factor C subunit 5)
- rfc2 (replication factor C subunit 2)
- rfc3 (replication factor C subunit 3)
- rfc4 (replication factor C subunit 4)
